Organism: Homo sapiens
Source: ChEA3 tissue library, cervix
Content: genes co-expressed with the factor in samples of this tissue

Co-expressed genes (300):
ANKS4B, DPP6, SHOX, NEK5, MIR9-1HG, BTBD7P1, CELF4, RHD, GPM6B, DOK2, RBM43, MS4A10, ZNF688, CRPPA, ASGR1, PAX5, NOVA1, RAB12, RP4-569D19.5, RP11-451G4.2, ZNF333, RP11-266L9.1, SCRG1, ITPRIPL1, SPMIP5,
CACNA1A, RP11-154D6.2, PDE11A, MYO3B, KLHDC1, GRIA4, LLNLF-187D8.1, DAW1, RP11-354K4.1, CD3G, NIFKP4, GPR35, FAM124A, PCDHGB6, HMGN1P14, SLC25A48, ENPP1, NOVA2, LRRC37A, PPARA, RND1, GCM1, CELF5, BROX, ABC7-42418200C9.1,
GPLD1, RIMKLBP1, ICA1L, ZC2HC1C, FAM76A, DCLRE1C, PPIAL4G, CCNDBP1, RPS2P45, PPIL6, PSG2, SPATA4, SLC36A3, FKBP9P1, CNDP1, KCNMB4, HNF1B, RPS3AP46, EMX2, CACNA1E, TRIM72, ATP8A2, KLHL30, SERAC1, MED15P9,
KLLN, CDKL1, TBR1, ZNF66, AFMID, ADRB1, AC091493.1, ZNF483, ZSWIM1, RP11-820K3.2, SLC26A4, LIN52, TCEANC, OPRK1, AC008686.1, SRGAP2B, CPEB1, NEUROD1, CNKSR2, ELAVL3, LMO3, UBTFL11, PARD6B, AC083899.1, CTD-2062F14.2,
RP11-350G24.2, LRRC4C, AC004386.4, RP5-994D16.11, MORN3, SIX3, EMCN, BAG4, AC074141.3, CACNA1D, C9orf78, USP27X, IL1RAPL1, FBXL17, ZNF385D, PCDH9, COMP, KB-1980E6.2, ZNF284, MMACHC, AICDA, RP5-928E24.4, RP11-788M5.3, GSDMA, STAG2,
PTGIR, GBP1P1, GDF5, GNPTAB, HABP2, RP11-638L3.4, OR2A2, CT45A9, RPSAP6, KRT18P36, RIPPLY3, CT45A8, DNAJB5P1, RNF5P1, ZNF683, BCLAF1P2, ATP5MC2P4, HMGB3P24, MYADML, ZNF280B, FOXJ1, HMGN1P16, PPM1N, RP11-325O24.5, RP1-203P18.1,
IRX2, U2AF1L4, CEBPZOS, GAPDHP68, USF1, HTATSF1P1, CBX3P9, ADAMTS18, SLC5A5, RP1-34L19.1, SCUBE1, PDILT, TRIM67, FAM234B, GLDN, LRRC19, SYCP3, SFI1, RSRC1, RP11-1021N1.1, AC005086.2, RBFOX3, ARHGAP44, RAB2B, RND2,
FAM110D, ALG14, POU2F3, PAK5, MIGA1, NOX4, IPO8P1, DPPA4, KLK7, SARDH, F8A2, ZNF286B, AMER3, RP11-484L7.1, RP11-475E11.9, DNAH2, WBP2NL, GLRA1, ANKRD13D, GNRHR2P1, SLC15A1, TDRD12, SLC25A42, KCNT1, GSG1L,
MARVELD3, ZNF578, SYT14, SLC29A4, RP11-483G21.3, SLC35G5, SLC60A2P1, DPF3, TLCD2, CNR2, HIF3A, ITGAD, MTX1LP, C16orf54, NKX3-1, TPI1P1, CTD-2245F17.3, FGF8, GDPGP1, SLC4A1, BCL10, ZNF546, RBM23, NANOG, ADAM5,
LYPD4, SHANK1, RP11-362F19.2, ASPRV1, GPATCH2, CTD-3105H18.18, KLK2, AP1M1, RPL7AP66, MARVELD2, AC000367.1, PIGX, ZBTB20, SLCO1A2, MIXL1, GNG3, AP005901.1, ZNF268, SHROOM1, GPALPP1, MOGAT3, MS4A4E, SLC41A2, KLHL33, CCR4,
CTD-2165H16.3, ZSCAN4, CABYR, ZNF792, VRK3, HEPACAM, STK31, KIN, RP11-503N18.5, SULT1A1, FBXO48, RP11-93O17.2, AC002310.17, FOXP2, TIPE1, KLHL34, DAPL1, ZNF414, KBTBD7, AC006509.7, CTC1, CDH7, MEMO1, CALHM1, CDH4,
BTN3A2, EFR3B, RP11-345J4.3, PCNX2, KCNMB1, CTD-2521M24.13, CT55, FOXB1, AGBL2, MSX1, ZNF320, CCNC, SYCE1L, GFAP, TNFRSF13C, IL12RB1, GPR83, ZNF285, ABC13-48559800H2.1, TRPM8, RP11-628J14.1, FAM149A, NOS1, TRMT9B, RP11-349N19.2

Transcription factor: ZNF570 (zinc finger protein 570)
